# adenylate cyclase-inhibiting opioid receptor signaling pathway

Organism: Macaca mulatta
Source: Gene Ontology annotations
Aspect: biological process
Evidence codes: IEA electronic annotation

An adenylate cyclase-inhibiting G protein-coupled receptor signaling pathway initiated by an opioid binding to its receptor, and ending with the regulation of a downstream cellular process.

Genes annotated directly (1):
- OPRK1 (opioid receptor kappa 1): involved in, IEA

Identifier: GO:0031635
Synonyms: opioid receptor, adenylate cyclase inhibiting pathway
Parent terms: is a adenylate cyclase-inhibiting G protein-coupled receptor signaling pathway; is a G protein-coupled opioid receptor signaling pathway
